Organism: Homo sapiens
Source: ChEA3 tissue library, hematopoietic
Content: genes co-expressed with the factor in samples of this tissue

Co-expressed genes (300):
MCL1 FOSL2 BCL6 MIDN KLF6 PER1 ANXA1 TRIB1 ZC3H12A KLF2 CSRNP1 PTGER4 DUSP2 STX11 DGKQ ZFAND5 TLR2 ELF4 FMNL1 VIM PPP1R15A VSIR ZFP36 SMARCD3 BTG1
JUNB FBRS ARRB2 IRS2 PNPLA2 CHMP4B DUSP1 TLR4 FUT4 SPI1 RNF166 TNF TRBV5-6 ITGB2 TNFAIP3 ARL8A EFHD2 NFKBIZ DNAAF9 PTP4A1 SGK1 CARD19 IFFO2 TMEM170B H1-10
GABARAPL1 ZYX DIRC3 CCNL1 MYADM MXD1 PELI1 ACSL1 AHR CSTA IER2 PIM3 NPEPL1 SERTAD2 TREM1 TP53INP2 MAFB PFKFB3 GAS7 LYZ APLP2 KLF13 RELT RIN3 OTUD1
RP1-229K20.5 ALG1L11P TGOLN2 AP5B1 JUN NFKBIA MAPKAPK2 ITGAM STAC3 PPP1R15B NFAM1 SRGN APOBR BHLHE40 MID1IP1 RP3-431A14.4 RAB5C ATF3 AHNAK CHPF2 ADGRE5 RP11-12A2.1 PREX1 CCDC88B HLX
AC009238.6 IRF2BP2 PLEKHM2 PLEKHO2 FOSB BECN1 CITED2 BCL3 SIRPA MYO1F ATXN1L RPS17P13 DMXL2 HOMER3 GRN AC093162.5 AC008746.10 TRBJ1-1 MEF2D RHOB H3-3B PPTC7 TRAV22 CSGALNACT2 SUN2
GMIP SLC75A1 AIFM3 CFP ZDHHC11B SLC6A6 LRCH4 PIWIL4 CTSZ RP11-488L18.4 MAP7D1 EMILIN2 ADAM8 KCNQ1 TSC22D3 AC254560.1 RGCC NAMPT WDR45B ZNF185 GRINA UBC FRAT1 AC004006.2 C5AR1
GZF1 THEMIS2 VCAN JDP2 HLA-C UCP1 MBD6 FURIN LTB4R2 ACADVL RP11-402G3.6 MAN2B1 CD93 HLA-B HK3 CFD SH3BP1 TKTL2 RP11-346J10.2 RP11-21G15.1 PSMC1P11 WAS RAB44 TAAR8 OSBPL5
ATG16L2 CSF3R GRK6 TMEM256P1 ITM2B S100A9 PLPPR2 NBEAL2 CYBA ARHGEF1 RNF19B GAA PROK2 ETS2 AKIRIN2 PHF1 ITPRID2 ZBTB7B PHC2 IRAK3 MYO15B RARA CLASRP DLG4 SBNO2
SSH3 S1PR3 PRAM1 AC006946.12 CCL4 ATF4 KLF4 OS9 TCIRG1 RP4-798A17.5 ARHGAP4 SF1 PBX2 EMB PURB AC026954.6 POFUT2 DENND3 HDAC10 CD300E INPPL1 STK17B UPP1 MFSD1 KDM2A
S100A10 JUND TRIM42 PRMT2IP IL13RA1 STIMATE-MUSTN1 FGR BRD2 LMNA CXCL8 CBX4 PLK3 RP11-606P2.1 DDX3X SOCS3 TBC1D9B ALDH3B1 ZNF467 SRSF5 ANAPC2 ZDHHC20 PLCB2 CYCSP5 RAB35 B3GNT5
KCNAB2 ITPRIP CTSD ATXN7L3 SNX18 POT1 ZNF687 ACAP3 TMEM86A SPATA2L FCGR1BP EVI2B NCF2 GNA15 BTG2 ACSL4 DUSP5 NLRP3 ATP6AP1 RGS14 EMP3 SMKR1 NUFIP2 KLHL15 FLNA
TPP1 CXCR4 GNAI2 NDRG1 TMEM127 ARHGAP30 CDKN2D LCP1 SLC15A3 LAMP1 CARD9 TXNIP RP11-144O23.22 DOCK2 HLA-A ZDHHC18 RP5-966M1.6 P2RX1 LENG8 RELA RP11-478H16.1 LEMD3 ADSS2 G0S2 CTSS

Transcription factor: NFIL3 (nuclear factor, interleukin 3 regulated)
